Organism: Homo sapiens
Source: miEAA, NPInter mature

microRNAs (2):
hsa-miR-204-3p, hsa-miR-211-3p

microRNA set: B3GNTL1
